# TG(18:3(6Z,9Z,12Z)/16:0/20:5(5Z,8Z,11Z,14Z,17Z))

Organism: Homo sapiens
Source: Harmonizome dataset HMDB Metabolites of Enzymes
Set type: metabolite
Association: protein-metabolite associations by manual literature curation
Measurement: association by literature curation

Genes (34):
APOA1, APOA4, APOA5, APOB, APOC3, APOE, CD36, CEL, CES1, CETP, CPT1A, CPT1B, CPT2, DGAT1, DGAT2, LIPA, LIPC, LIPE, LIPF, LIPG, LPL, MGLL, MOGAT1, MOGAT2, MOGAT3,
MTTP, P4HB, PLB1, PNLIP, PNLIPRP1, PNLIPRP2, PNPLA3, PNPLA4, SLC27A1

Link: http://www.hmdb.ca/metabolites/HMDB52883
